# Hepatitis C virus subtype 4L full_polyprotein 1..3010

Organism: Homo sapiens
Source: Enrichr library Virus-Host PPI P-HIPSTer 2020
Set type: human proteins that interact, or are predicted to interact, with a virus or viral protein
Resource: http://phipster.org/

Genes (76):
- AHCY (adenosylhomocysteinase)
- ANXA11 (annexin A11)
- APP (amyloid beta precursor protein)
- ARHGEF4 (Rho guanine nucleotide exchange factor 4)
- ARRB2 (arrestin beta 2)
- ATM (ATM serine/threonine kinase)
- B2M (beta-2-microglobulin)
- BAG3 (BAG cochaperone 3)
- BRCA1 (BRCA1 DNA repair associated)
- CD244 (CD244 molecule)
- CD7 (CD7 molecule)
- CD8A (CD8 subunit alpha)
- CDK2 (cyclin dependent kinase 2)
- CHRNA10 (cholinergic receptor nicotinic alpha 10 subunit)
- CSNK2A1 (casein kinase 2 alpha 1)
- CTLA4 (cytotoxic T-lymphocyte associated protein 4)
- CTNNB1 (catenin beta 1)
- CUL1 (cullin 1)
- DDX3X (DEAD-box helicase 3 X-linked)
- DHX40 (DEAH-box helicase 40)
- DHX9 (DExH-box helicase 9)
- DIAPH1 (diaphanous related formin 1)
- EGFR (epidermal growth factor receptor)
- ELAVL1 (ELAV like RNA binding protein 1)
- EP300 (EP300 lysine acetyltransferase)
- ESR1 (estrogen receptor 1)
- EZR (ezrin)
- FASLG (Fas ligand)
- FN1 (fibronectin 1)
- GRB2 (growth factor receptor bound protein 2)
- GSK3B (glycogen synthase kinase 3 beta)
- H2BC21 (H2B clustered histone 21)
- H4C1 (H4 clustered histone 1)
- HSPA4 (heat shock protein family A (Hsp70) member 4)
- HSPA5 (heat shock protein family A (Hsp70) member 5)
- IGSF9 (immunoglobulin superfamily member 9)
- ITGA4 (integrin subunit alpha 4)
- KIR3DS1 (killer cell immunoglobulin like receptor, three Ig domains and short cytoplasmic tail 1)
- LILRB1 (leukocyte immunoglobulin like receptor B1)
- LILRB2 (leukocyte immunoglobulin like receptor B2)
- MAGOH (mago homolog, exon junction complex subunit)
- NDUFA9 (NADH:ubiquinone oxidoreductase subunit A9)
- NPM1 (nucleophosmin 1)
- PAICS (phosphoribosylaminoimidazole carboxylase and phosphoribosylaminoimidazolesuccinocarboxamide synthase)
- PFAS (phosphoribosylformylglycinamidine synthase)
- PHKG2 (phosphorylase kinase catalytic subunit gamma 2)
- PXN (paxillin)
- RAD23B (RAD23 nucleotide excision repair protein B)
- RB1 (RB transcriptional corepressor 1)
- RBL1 (RB transcriptional corepressor like 1)
- RBL2 (RB transcriptional corepressor like 2)
- SFN (stratifin)
- SMAD3 (SMAD family member 3)
- SPTBN1 (spectrin beta, non-erythrocytic 1)
- SRC (SRC proto-oncogene, non-receptor tyrosine kinase)
- SRPK2 (SRSF protein kinase 2)
- STAT1 (signal transducer and activator of transcription 1)
- STAT3 (signal transducer and activator of transcription 3)
- SUMO2 (small ubiquitin like modifier 2)
- TARS1 (threonyl-tRNA synthetase 1)
- TERF1 (telomeric repeat binding factor 1)
- TERF2 (telomeric repeat binding factor 2)
- TP53 (tumor protein p53)
- TRGV3 (T cell receptor gamma variable 3)
- TRIB3 (tribbles pseudokinase 3)
- TUBB (tubulin beta class I)
- VARS1 (valyl-tRNA synthetase 1)
- VCAM1 (vascular cell adhesion molecule 1)
- VCP (valosin containing protein)
- VHL (von Hippel-Lindau tumor suppressor)
- YWHAB (tyrosine 3-monooxygenase/tryptophan 5-monooxygenase activation protein beta)
- YWHAE (tyrosine 3-monooxygenase/tryptophan 5-monooxygenase activation protein epsilon)
- YWHAG (tyrosine 3-monooxygenase/tryptophan 5-monooxygenase activation protein gamma)
- YWHAH (tyrosine 3-monooxygenase/tryptophan 5-monooxygenase activation protein eta)
- YWHAQ (tyrosine 3-monooxygenase/tryptophan 5-monooxygenase activation protein theta)
- YWHAZ (tyrosine 3-monooxygenase/tryptophan 5-monooxygenase activation protein zeta)
